# ZBED3 (zinc finger BED-type containing 3)

Organism: Homo sapiens
Source: ChEA3 tissue library, liver
Content: genes co-expressed with the factor in samples of this tissue

Co-expressed genes (300):
ETNK2 TAT AGT PCSK6 CERS2 RAB43 NAA60 VPS52 LBX2 CUX2 MOCS1 DESI1 DHCR24 RNF103 MT-ND2 KCNB1 RNF185 SLC38A3 FLVCR2 RP4-631H13.6 FOXA2 PID1 KCTD21 ZNF275 SLC37A4
AC007326.1 AC009963.3 RP11-6L6.2 KCNJ8 HNF4A NBPF11 SEC16B C1orf226 R3HDM2 PFN1P8 PLGLB2 MCCC2 USP30 AC007875.2 NFIC PNKD ELOA CCM2L OR10J6P BTG1P1 RP11-106M3.2 CTXND1 FAM184A RNASE4 MDC1
RP11-551L14.8 ANKEF1 POFUT1 CPT2 SEMA4G SAA2 WDTC1 IL6R GS1-21A4.2 AGAP13P RPH3AL RP11-435F17.3 AHCYP2 CYP8B1 RP11-496H1.1 HMGB1P35 KLF15 SNTB1 RP11-141C7.2 SEPHS2 DEPTOR HLA-DPA3 POLDIP2 CPN2 NBPF1
PFN1P2 RXRA TRABD2B OS9 TMED6 SAXO5 CD101 TARDBP OR10J5 RTN4RL2 FURIN RP11-384K6.6 CHN2 SIX5 ZSWIM9 RP5-875O13.7 MT-ND6 SSPOP ABCC6P1 PDPK1 FRG2KP RNF2P1 RP4-665N4.4 MLEC CAPN3
R3HDML C14orf180 EPB41L5 PFN1P4 PLG CCDC180 SLC25A52 SLC25A30 GPR146 RP5-1173I20.1 LHX2 FAM238B PDZK1 SLC25A18 PZP2P SAA1 BMS1P1 AC009120.3 PLGLB1 FN3K NUCB1 CCDC13 HMGN2P47 SLC46A1 HMGN2P28
C1RL LIMD1 ATF7 SPDYE1 RP11-23J9.6 ACOT6 SPDYE12 OR7E47P SORBS3 FAM238A PDXDC1 FBP2 CELF6 MT1DP RP11-291L22.9 NR2F6 HS6ST1 C4A PINK1 MANEAL AGAP10P PLCZ1 TUBAP4 NT5C1B RP11-403P17.5
WDR81 RP11-848G14.2 PRG4 ADH7 RAB28P5 ADAD2 HYAL1 RP11-763B22.3 OR52H2P ZC3H13 SPDYE18 ZFP92 RP13-638C3.6 BMS1P22 RPL12P14 C2orf72 RP11-844P9.2 ZNF839P1 PARP16 TPBGL PROSER2 FBXO24 PDP2 AC097374.2 PCBP2
FDPSP7 SLC25A24P1 RP11-369J21.13 HORMAD2 GOLGA8M RP11-111F5.5 CTD-2104P17.1 DGCR5 CALR4P HSD17B4 AGPAT3 IRF2BP2 TSPEAR ANO1 PRSS51 BX004987.1 RP11-274B21.13 MEGF9 WIZ SORD2P RP13-33H18.1 CTD-2207L17.1 NUS1P2 SMIM2 ACVR1B
MYLK4 TSGA10IP HMGB3P20 RP11-51F16.9 MOCOS AC138035.3 NUP210P3 DAB1 ACSM5P1 RP11-495P10.10 MT-ND1 AC018735.1 AC073135.8 CICP6 RP11-134G8.6 OR10J8P MRPL35P3 RP11-23J9.7 ABCB1 SLC12A5 MT-ND5 RP11-128B16.5 MEI4 KCNJ10 AC010646.3
FAM91A1 OR2A1 STOX2 ZBED1 AC027682.1 RPL23AP81 SLC23A1 RP11-236F9.2 ERICH2 MT1CP TMEM37 KIAA0040 RPL7P60 PFN1P3 INHCAP RP11-505K9.4 SLC4A2 SYT7 RP11-1305N21.3 SLC39A12 F5 CLUH RP11-274B21.5 ADAM20P1 SPDYE15
FAM91A3P DPPA2P4 CTD-2666L21.1 NLRP11 GLUD1P6 CLCP1 NEURL1B RP11-303G3.6 RGPD3 NR1I2 RP11-697N18.3 GPR153 SIGLEC22P CH17-478G19.2 PGBD4P3 CNNM3 PTMS AR AASS C3orf80 NUDT16 SERPINF2 SLC5A10 ADGRF5 C4B
CLDN34 ABCC9 RP11-407P15.1 CDRT15 CKS1BP3 ZP3RP CCDC179 RP11-795F19.5 NSFL1C MANEA ST13P5 AC005154.7 RP11-10G12.2 SAA2-SAA4 NFATC3 RP13-210D15.4 IMPA1P1 PPP1R2P2 F11 ENPP7P4 AC007283.4 AC000095.12 RP11-576N17.3 LINC02881 MT1X
